Organism: Homo sapiens
Source: Enrichr library Rummagene signatures
Set type: gene sets mined from supplementary tables of open-access papers
Resource: https://rummagene.com/

Labelled down (383):
FGL1, NMNAT2, AXL, PLAU, CHRAC1, PTGER4, DDIT4, ADRA1B, FHL1, MYO1E, ACSL4, NRK, PLAUR, F3, TNFRSF21, MMP7, STMN4, PRRX2, GNG11, LHX5, TBC1D31, SOD2, COL12A1, TNF, CUEDC1,
IHH, CNNM1, NUDCD1, SLC43A1, PEG10, EDN1, PTGDR2, LAMB3, ATP6V0D2, SGPP2, SLC1A4, JAG2, NPAS2, PTPRH, CR2, ICAM1, NDRG1, LOX, VAV1, IFNGR2, CCDC3, TNFRSF11B, CLSTN2, CTNNAL1, ALDH1A3,
DSCC1, FMNL1, SBSPON, OLR1, IL6, ASB6, NFAM1, CD22, CMTM7, ALPI, VSNL1, ANXA1, RGS16, MAOA, COL4A2, INHBA, HRK, RASSF2, ETV1, CALB2, IRS2, ERBB2, IL13RA2, BNIP3, PSAT1,
TOP1MT, LYPD5, ZFAND1, GASK1B, KRT33A, FEV, BIRC5, SLC39A14, SRPX2, CYRIB, NUAK2, WNT5A, SULT1E1, SLC6A6, UGCG, GPNMB, ETS1, FADS3, ADCY7, TIMP2, ITGA6, AHNAK2, CAV2, SNTB1, RASSF8,
HSPG2, SGCB, ADCYAP1, NEFH, NALCN, GPRC5A, TGFBI, DDIT3, GDA, LIPG, STAT4, FSCN1, QPCT, AFAP1L1, SLCO4A1, DUSP5, SIRPG, OR56B1, PAPPA, LGR6, STC1, PYGL, CPNE7, OPRK1, LY6K,
FAR2, NEDD4L, CNKSR2, PLEKHA5, ABCC4, CPVL, IER3, COTL1, THBS1, NEURL1, IRAK3, LAMC2, GAL, COL5A2, EREG, P3H2, KLK6, SUSD3, LGALS1, ITGB2, ITGA9, FAR1, SPRY2, TMEM45B, ERBIN,
PWWP3B, NR2F1, BIN2, SGK1, FXN, SMOC1, EXOSC2, PPM1H, PDK2, LYN, SAV1, AZIN1, MACROH2A2, CHAC1, AMIGO2, TNFRSF10B, GCNT1, PARM1, SLFN5, TOX, WNT9A, TNC, ROS1, TENM1, SIRPB1,
FBP1, RHBDF2, VNN1, CXXC4, NTMT1, NUAK1, OR2A14, SLC29A1, CAV1, EIF3H, MAP1B, KLK10, ADAMTS4, PMAIP1, ERRFI1, DPYSL2, RASGEF1A, CLCF1, PFKP, LAMA4, COL15A1, DUSP1, SLC35G2, PMP22, DPYSL5,
CEBPE, PHLDA1, FOSL1, ALDH3B1, KRT16, FGF8, AGPAT5, RHOF, BMP5, AKR1B1, PLEK2, TLX3, SLC16A1, DUSP6, STC2, MED30, ANGPTL2, IL7R, GFPT2, ALPK2, SLC34A2, BMP2, LST1, KDR, TFCP2L1,
MARVELD1, PRSS23, GLIS3, HDAC9, EXT1, IGFL2, LHFPL6, ZNRF4, BRINP2, POPDC1, SLC39A4, EPHX4, INA, C1QTNF1, PLEC, PALM, CYP2S1, UTP23, TMEM47, GOLT1A, FCN1, SPEM1, ST6GALNAC2, KRT75, IL1R2,
SYT14, EML5, MT4, PDE1C, PANX2, KCTD12, TNFRSF10C, IGFL3, ITGB4, ANK1, CA9, SOCS2, EIF3E, FRMD3, CYP1A1, HACL2, VIM, CCN2, RNF212, RPS4X, CYB5A, EPS8, GNA15, TNFAIP3, PTPRG,
MMP24, LIF, CGAS, TK1, CAVIN1, SAA4, DSE, SLITRK6, TNNT2, TMEM45A, PLA2G7, ALOX12, TNFRSF10D, COL4A3, HACD1, GLIPR1, FGF2, SOSTDC1, FOXQ1, KLHL13, TCF7, LTB, TP63, XK, NFE2L3,
MALT1, CLMP, L1CAM, ITGBL1, HBEGF, TIMP3, MOB3B, PDE4B, ADM, P2RX5, XDH, LDHB, FSD1, TNNT1, KLK7, HSPA4L, EEF1D, VAV2, CDA, FCER1A, BMAL2, RASGEF1C, CYYR1, IGFL4, ATAD2,
UPP1, ASIC3, RGS2, CTSB, GNAI1, HPDL, KMO, EBAG9, FADS2, TMEM255B, SUN3, KCNQ1, ZMAT4, ALPG, GDF15, NETO2, CCL20, PIM1, TNFSF18, KCNQ5, MYO7B, PTK2B, PAQR8, SFXN3, SAMD4A,
OR7D4, SLC43A3, LYPD1, ANKRD1, FUT1, RAB34, SLC2A12, SPOUT1, OR13J1, ALPP, FCN2, PTGIS, RAD21, SMOX, STK10, STXBP1, COMMD5, NEU2, MEIOB, GNAZ, BOP1, BMP6, GAS6, RAB3B, HMGA2,
NOG, DKK1, MET, SQSTM1, TNFRSF10A, GMPR, ENO2, DGKD

Set: PMC3781103-pone.0074993.s004.xlsx-468 Pc Vs HER-2 DOWN-Unnamed 1
Study: PMC3781103
